Set: btbd2
Organism: Homo sapiens
Source: Harmonizome dataset GeneRIF Biological Term Annotations
Set type: biological term
Association: gene-biological term associations from literature-supported statements describing functions of genes
Measurement: association by literature curation
BTB (POZ) domain containing 2. The C-terminus of the protein encoded by this gene binds topoisomerase I. The N-terminus contains a proline-rich region and a BTB/POZ domain (broad-complex, Tramtrack and bric a brac/Pox virus and Zinc finger), both of which are typically involved in protein-protein interactions. Subcellularly, the protein localizes to cytoplasmic bodies. [provided by RefSeq, Jul 2008] (NCBI Entrez Gene Database, 55643)

Genes (6):
LIG4 HMGA2 BTBD1 TOP1 BTBD2 RTEL1
